Organism: Homo sapiens
Source: Enrichr library DGIdb Drug Targets 2024
Set type: protein targets of a drug or compound
Resource: https://dgidb.org/

Genes (9):
- BDNF (brain derived neurotrophic factor)
- FOS (Fos proto-oncogene, AP-1 transcription factor subunit)
- GABBR1 (gamma-aminobutyric acid type B receptor subunit 1)
- GABBR2 (gamma-aminobutyric acid type B receptor subunit 2)
- GCG (glucagon)
- NFE2L2 (NFE2 like bZIP transcription factor 2)
- NFKB1 (nuclear factor kappa B subunit 1)
- NOS1 (nitric oxide synthase 1)
- TSHB (thyroid stimulating hormone subunit beta)

Gene set: BACLOFEN
